microRNA set: DNA clamp unloader activity (GO:0061860)
Species: Homo sapiens
Database: miEAA, GO Annotations indirect mature

microRNAs (54):
- hsa-miR-5692c
- hsa-miR-6816-3p
- hsa-miR-503-5p
- hsa-miR-6878-5p
- hsa-miR-497-5p
- hsa-miR-4680-3p
- hsa-miR-508-3p
- hsa-miR-3606-5p
- hsa-miR-575
- hsa-miR-215-5p
- hsa-miR-200b-5p
- hsa-miR-15a-5p
- hsa-miR-1277-5p
- hsa-miR-4524b-5p
- hsa-miR-222-3p
- hsa-miR-6838-5p
- hsa-miR-122b-5p
- hsa-miR-4274
- hsa-miR-6778-5p
- hsa-miR-30c-2-3p
- hsa-miR-3117-5p
- hsa-miR-33a-3p
- hsa-miR-6731-5p
- hsa-miR-4427
- hsa-miR-921
- hsa-miR-6788-5p
- hsa-miR-4477b
- hsa-miR-8085
- hsa-miR-195-5p
- hsa-miR-3163
- hsa-miR-5692b
- hsa-miR-30c-1-3p
- hsa-miR-192-5p
- hsa-miR-8080
- hsa-miR-93-3p
- hsa-miR-5186
- hsa-miR-32-3p
- hsa-miR-15b-5p
- hsa-miR-5187-3p
- hsa-miR-4676-5p
- hsa-miR-200a-5p
- hsa-miR-374b-3p
- hsa-miR-409-3p
- hsa-miR-3200-5p
- hsa-miR-4519
- hsa-miR-324-3p
- hsa-miR-646
- hsa-miR-548c-3p
- hsa-miR-1233-5p
- hsa-miR-16-5p
- hsa-miR-424-5p
- hsa-miR-194-3p
- hsa-miR-218-5p
- hsa-miR-4524a-5p
